Organism: Homo sapiens
Source: Orphanet rare diseases and associated genes

Associated genes (1):
- VPS45 (vacuolar protein sorting 45 homolog): disease-causing germline mutation(s), PMID:23738510

Disease: Congenital neutropenia-myelofibrosis-nephromegaly syndrome
A rare, genetic, primary immunodeficiency disorder characterized by severe congenital neutropenia, bone marrow fibrosis and neutrophil dysfunction which is refractory to granulocyte colony-stimulating factor, manifesting with life-threatening infections and/or deep-seated abscesses, hepato-/splenomegaly, thrombocytopenia, hypergammaglobulinemia, anemia with reticulocytosis and nephromegaly. Other reported features include osteosclerosis and neurological abnormalities (e.g. developmental delay, cortical blindness, hearing loss, thin corpus callosum or dysrhythmia on EEG).
Identifier: ORPHA:369852
Parent terms: is a Syndrome with congenital neutropenia as a major feature
